hsa-miR-2052
Homo sapiens, Harmonizome dataset TargetScan Predicted Nonconserved microRNA Targets

microRNA 2052. microRNAs (miRNAs) are short (20-24 nt) non-coding RNAs that are involved in post-transcriptional regulation of gene expression in multicellular organisms by affecting both the stability and translation of mRNAs. miRNAs are transcribed by RNA polymerase II as part of capped and polyadenylated primary transcripts (pri-miRNAs) that can be either protein-coding or non-coding. The primary transcript is cleaved by the Drosha ribonuclease III enzyme to produce an approximately 70-nt stem-loop precursor miRNA (pre-miRNA), which is further cleaved by the cytoplasmic Dicer ribonuclease to generate the mature miRNA and antisense miRNA star (miRNA*) products. The mature miRNA is incorporated into a RNA-induced silencing complex (RISC), which recognizes target mRNAs through imperfect base pairing with the miRNA and most commonly results in translational inhibition or destabilization of the target mRNA. The RefSeq represents the predicted microRNA stem-loop. [provided by RefSeq, Sep 2009] (NCBI Entrez Gene Database, 100302260)

Link: http://www.targetscan.org/cgi-bin/targetscan/vert_70/targetscan.cgi?mirg=hsa-miR-2052
Set type: microRNA
Association: target gene-microRNA associations predicted using nonconserved miRNA seed sequences
Measurement: association by computational motif search

Genes (584):
G6PC1 JAKMIP2 DNAJC21 KATNBL1 OR2L13 NAP1L1 ZC2HC1B NUDT9 EXOSC8 DICER1 SMYD3 TCEA1 BIN1 CYP4V2 HYDIN AR CHEK1 ZNF25 CENPQ ANKS1B CLEC2B RNF115 MS4A7 RRH P2RY14
PIK3R1 NENF XPR1 ZNF80 TNFSF13B CLGN PAX3 BRIP1 AKNAD1 ICE1 ZNF100 HPGD OPA1 CDKN2C PAK6 C1QTNF7 ZRANB2 CXCL9 PLPPR1 KCNK13 PLPBP ZNF880 CHORDC1 NR5A2 DNAJB3P
RAB6B ITGA1 MAEA SCAMP1 PAQR5 STOML3 PGM2 VWC2 GALNTL6 TRPM3 ESD C16orf46 KCTD18 CCDC51 TCIM FBXO33 ZKSCAN3 PSG3 HYCC2 LHX8 SLC25A26 MAGEB18 DPY30 MEGF6 SELENOP
CSF2RA MOAP1 POT1 TMEM123 ASF1A MUC22 NDUFA5 HAUS2 TNFAIP6 MTRF1 RNASEL SETD4 COL8A1 MOSMO CIRBP HMGA2 SPO11 EYS CTTNBP2NL HINT3 CEP120 BBOX1 LECT2 SLF2 FKBP11
CTSC ATF7IP AFG1L RNF144A ZNF572 EPHA3 OPN5 COA8 PPP2R5C SP110 ZNF223 THUMPD2 TBCE DPH3 NXNL2 KBTBD3 SYNM CDC42EP4 C2orf15 IGSF10 PREPL GRPEL2 MTMR12 GPC5 GCFC2
ME2 CENPN PCDH11X TUFT1 ZNF566 TP53AIP1 PDCD2 B4GALT1 ACKR4 CCN2 IGF2 BOD1L1 ZNF333 VDAC2 PLAUR IL1A ARL6IP6 TM6SF1 TTC21B F3 KIAA1958 AMIGO2 EXT1 LAMA2 PCSK1
CCDC91 SLC30A9 ANGPTL3 DDI1 OPRM1 HIGD1A CELSR1 CCDC8 MCMDC2 SOCS5 HNRNPUL1 PRELID3B GTPBP10 VSIR TRIM49C ACSS3 STARD7 STAP1 SLC43A3 IL15 IGSF5 HECTD2 ZNF627 ZIC1 RCCD1
DMRTA1 RCSD1 SLC16A12 SLC26A4 PXDNL ZCCHC10 NECAB1 CSRP3 TMPRSS11A VWA3B HUS1B CDYL PRDM4 AMY2A KCNAB1 SGTB TRIM49 PRKACB DRC3 TMEM185B BRD1 ZNF695 TRIM5 AKAP19 ZNF618
ENPP6 CNIH1 SLC16A6 ZFYVE28 KCTD6 YIPF4 C7 INSIG1 TMEM132C SNX24 RC3H1 FAM221A MEX3C ARHGAP12 FBXW7 TMEM237 ORC3 NFX1 MS4A10 CC2D1B C5orf24 CLCA2 POLR3G MANEA SOSTDC1
PLA2G7 ZBP1 POF1B PPP3CC DMRTA2 WDR44 DRD1 CSNK1G3 UBE3A ATP6V0A2 OXA1L FAM241A RPRD1A CEP19 SALL1 PRG4 N4BP2 GTF2B NUP214 TRIM51 PLCB4 HEATR5A TRMT11 ZNHIT3 ZNF35
NCOA3 MET EDN1 EBF1 ABHD13 MRPL43 NRG1 MIMS2 IKZF3 POLR2K ENPP5 TMSB4Y TOMM7 ERI2 ATP6V1C2 HPCAL4 NEFM UBE4A HNRNPR NDUFAF4 SEC61A2 PDK2 RBM26 SIX1 SLC35A3
SLC6A3 RFXAP SPART SNX9 ZNF655 EDNRB GLT8D1 ADH7 AMN1 LINC02860 MRPL30 VBP1 PPP4R3B FAM169A TGFBI ARHGEF38 ARHGAP6 RNF166 CALCB SERPINE2 ZC3H11D ADARB1 PPP1R15B BACH1 NRAS
GSTCD MCPH1 CLDN10 SLC41A2 ZNF260 THBS4 ASB11 STX17 ZNF480 UGT2B4 IFT88 DOK5 VWA5A SMCO3 GORAB SOBP UQCR10 RHOU RSPO3 SLC22A10 CHIA GRAP PM20D1 PFKFB2 MAP3K7
TMED2 ARFGEF2 TMEM165 TIGD6 MRPL17 CAPN7 XDH CCDC68 TPSB2 ANKRD29 ABCB5 STXBP4 DSG3 DAZAP1 TUBGCP5 CLSTN2 OPRK1 SLC44A1 GINS4 NCOA2 KIAA0513 ATG4A TC2N NAIP UBE2D2
TATDN3 SAA2 FAM133B RPL32 C21orf91 SWAP70 KLHDC1 RNF128 UPK1B S100A7A FKBP5 IGLON5 MGAT2 CXADR CAND2 PTPN9 MTURN IL2RA GART UNC93A EIF2AK1 CDK13 CALM1 RPL36A NDUFS1
FKBP3 ANKRD27 DCAF12L1 ISM1 NHLRC3 MCM9 LST1 SCAF11 ARMCX5-GPRASP2 FAM120A FNIP1 OCRL PROS1 TMEM217 TSEN15 EML6 SLC30A8 SMIM15 LSM4 GPRASP2 TKTL1 GLS THOC2 XPOT RPIA
ZNF766 DIP2C EIF4B PIGC BAZ2B TBX5 OPA3 PHTF1 KLF10 GK5 FGFR1OP2 ELOVL7 ADAM12 PTP4A2 GSDMC TSEN2 PI4K2B CXorf58 SH3GLB1 RBM47 ARPIN-AP3S2 H2BC18 UNC13A SON EMCN
TMEM169 DUS4L OSMR IGSF11 TTYH2 CYBRD1 LILRB2 AP3S2 DDX55 EVI5 RDH11 DCLK3 TUSC1 RCN1 RUFY2 JTB MCTP2 NRXN1 ZNF136 DYNC1LI1 MCU BCHE FBXW8 SERINC5 DPP4
GPR88 ADGRF1 CLCN3 UFL1 ACBD3 TASOR GNAZ ARPC2 UBE2L6 TMEM254 ZNF519 BRMS1L PLXNC1 ATF1 ZNF415 RGMB CPS1 JADE3 MBLAC2 TMEM97 SYNJ1 NFAT5 HELZ CDH3 KLF17
CAMTA1 IQCH TSPAN5 EIF3J PMPCB MAP3K20 TTC39C NOD2 RCHY1 NBEAL1 ILDR2 CREG1 SLC25A44 CTBP2 RBP1 FCGR2A MTRF1L IGF1 PCLO CEP44 CEACAM6 MASTL ICOS ZNF567 ERAP2
ARPC5 TTBK2 KDM4C FZD8 CYRIA SPATA18 FZD4 KDM5D TRPS1 GJB2 RIPOR2 PTGR3 C3orf80 BEND7 RHOQ HLA-DPB1 MROH9 M6PR LHFPL6 FBXL7 CCDC198 FAM13C PIGA CBX3 INTS13
GJB1 PEX13 BRWD1 NAV1 CNNM3 STOX2 TCF24 MTPAP WIPF2 TMCC3 MID1 CRPPA PTPN14 LMCD1 PPFIBP1 JAK2 ELOVL5 SIAE ATP5MG SMIM43 SLC2A8 CYP4Z1 FZD7 TULP4 CDC14A
CREBBP TMEM192 DTX1 FAM174A SLC22A13 HCN1 INHBA COL1A2 RYBP SIAH3 ISL2 PCDHGA7 NIPSNAP3A NIPSNAP3B ARL2BP CDH6 RABIF ZMIZ2 CGNL1 MTCH2 OTULIN ABCA5 ITIH5 PROM1 CYFIP2
MYO1E JAZF1 CFAP263 KLHL14 TTLL1 ZNF614 TP63 COP1 DNM1L
